chemical compound accumulation: decreased (BODIPY-3823)
Saccharomyces cerevisiae S288C, Saccharomyces Genome Database phenotype annotations

Parent terms: is a chemical compound accumulation: decreased

Genes whose perturbation gives this phenotype (2):
- FAA1 (long-chain fatty acid-CoA ligase FAA1): null, classical genetics PMID:11477098
- FAT1 (long-chain fatty acid transporter FAT1): null, classical genetics PMID:9079682
